# ZSCAN21 (zinc finger and SCAN domain containing 21)

Organism: Homo sapiens
Source: GTRD 20.06
Method: at least one ChIP-seq meta-cluster of the factor in the promoter, -1000 to +100 bp from the transcription start site

Bound genes (560):
AATBC, ABCD4, AC009133.4, AC010654.1, AC010761.2, AC011939.2, AC022146.2, AC023347.1, AC025766.1, AC051619.8, AC078850.2, AC098850.2, AC103591.3, AC112220.2, AC121338.2, AC135178.4, AC142472.1, AC239800.2, AC245014.1, ACBD7, ADAM22, ADAP2, ADAR, ADD3, ADD3-AS1,
ADGRG1, ADRA1A, AGK, AGK-DT, AHCYL1, AHNAK, AHSA1, AJUBA, AKIRIN2, AL033528.2, AL049648.1, AL137856.1, AL138831.2, AL353708.3, AL356488.2, AL663074.1, AL732292.2, ALDH1A2, ANGEL2, ANKRD13C, ANO6, ANO8, ANP32E, ANXA2, AP001062.2,
AP3S2, APBA3, APC2, ARID2, ARID5B, ARNT, ARSK, ASCC1, ASH1L, ATP2B4, ATP6V1G2, ATP6V1G2-DDX39B, BAG4, BBS4, BBX, BIN1, BRF2, BRWD1, C10orf88, C1orf220, C6orf58, CAPZA2, CASC3, CBFA2T2, CCDC192,
CCNB1IP1, CCNC, CCNI, CD58, CD8A, CDADC1, CDC42EP1, CDC42EP4, CDK5RAP1, CDKL1, CDKL3, CEBPG, CENPH, CENPK, CENPL, CEP112, CEP57L1, CFAP206, CFAP410, CFAP52, CFAP74, CFDP1, CHN1, CLASP2, CLCN3,
CLN8, CLSPN, CMTR1, CNIH3, COA1, COL4A5, COL4A6, COQ10A, COQ8A, COQ8B, COX15, COX16, CPEB4, CPSF2, CSNK1D, CSNK1E, CTDNEP1, CTNNA1, CTNNA1-AS1, CUL2, DARS2, DCAF8-DT, DCP1A, DDX54, DEPTOR,
DMAC2L, DMAP1, DNAAF4, DNAAF4-CCPG1, DNAAF9, DNAH6, DNAJB12, DNAJB4, DNAJC28, DRG2, DTWD1, DYM, DYNC2I2, DYSF, ECH1, EFCAB11, EHD1, EIF3J, EIF3J-DT, ELOA-AS1, ELP3, ELP5, EML2, ENAH, ENSG00000124224,
ENSG00000139323, ENSG00000144455, ENSG00000156273, ENSG00000168852, ENSG00000198106, ENSG00000224032, ENSG00000225173, ENSG00000225760, ENSG00000228144, ENSG00000228175, ENSG00000228293, ENSG00000230185, ENSG00000231802, ENSG00000234509, ENSG00000235501, ENSG00000249898, ENSG00000254553, ENSG00000255234, ENSG00000255568, ENSG00000256861, ENSG00000257953, ENSG00000258457, ENSG00000259053, ENSG00000259132, ENSG00000259424,
ENSG00000259943, ENSG00000262879, ENSG00000267321, ENSG00000267852, ENSG00000270876, ENSG00000274430, ENSG00000274760, ENSG00000276784, ENSG00000280187, ENSG00000280778, ENSG00000282381, EPC1, EPC1-AS1, ERGIC1, ETFA, EXOSC3, EXTL3, FAAH2, FAM111B, FAM133B, FAM184A, FAM199X, FAM227B, FASTKD5, FBXL9P,
FIS1, FNTA, FRA10AC1, FRAS1, FRG1HP, FRMD4A, FUS, GADD45G, GALNT2, GBA1, GEMIN6, GLI3, GNAL, GPHN, GPHRA, GPHRB, GPR85, GRID1-AS2, GSTCD, GTF2H4, GTF3C5, GTPBP3, H2BC12, H2BC18, H2BC26,
H3C9P, HDGFL3, HEXIM1, HIRIP3, HLA-DQA1, HMGB1, HOXB-AS3, HOXB3, HP1BP3, HRK, HTR3A, IDH1, IDH3B, IFNGR1, IGSF3, IKBKE, IL17RA, IL17RD, INO80E, INPP4B, INTS12, INTS14, INTS2, JMJD1C, JPX,
KAT6A, KCNK1, KDM1A, KDM4A, KDM8, KIAA1191, KIAA1958, KIF12, KLHDC3, KLHDC9, KLHL20, KLRK1, KPNA1, KRABD2, KRABD3, KRT75, KRT80, LAMC1, LAMP1, LAMTOR5, LAMTOR5-AS1, LBX1-AS1, LGI4, LINC00240, LINC00921,
LINC01003, LINC01547, LINC02985, LIX1L-AS1, LMBR1, LOC105373888, LOC124902629, LOC124903670, LOC127814295, LRP6, LSM1, LSM11, LZTS3, MAML3, MAP1A, MAP2K5, MAP3K21, MAP4K3-DT, MAPK14, MAST4, MATCAP1, MAZ, MBTPS2, MCTP1, MDM2,
MEA1, MGLL, MICALL1, MIR1302-3, MIR3143, MIR7974, MNMIP1, MRPL1, MRPL22, MRPL39, MRPL54, MSANTD3, MTCL3, MTF2, MTMR9, MYL6, MYL6B-AS1, MYO5C, NACA, NBPF1, NBPF19, NBPF25P, NBPF3, NCAM1, NCAM1-AS2,
NCOA6, NCOR2, NDUFAF1, NDUFB1, NDUFS7, NFIA-AS1, NFKBIL1, NOG, NOP16, NPRL3, NRP1, NSL1, NSRP1, NTMT1, NUCLEOLIN, NUF2, NUFIP2, NUP214, NUP43, OAT, PARP1, PBX1, PCAT19, PCDH1, PCDHB2,
PDCD6IP, PDE7B, PDS5A, PDXK, PEX39, PFKFB4, PFKM, PHF3, PHF8, PIK3R1, PIKFYVE, PISD, PKNOX1, PLCXD2, PLEKHA8P1, PLEKHG2, PLEKHM1, PLEKHM3, POC1B-GALNT4, PPFIBP1, PPWD1, PRC1, PRDX1, PREX2, PRKD3,
PRKD3-DT, PRR14, PSMD10, PSTK, PTTG1, PURB, QKI, RALGDS, RANBP3L, RANBP9, RAVER2, RBFOX2, RBM15, RBM28, RBM39, RBM8A, RCAN1, REX1BD, RFTN1, RGS5, RHOBTB3, RHOC, RINT1, RITA1, RMND5B,
RND2, RNF150, RNF220, RNF24, RNF43, RNU1-6P, RNU2-17P, RNU6-859P, RNU7-27P, RNVU1-31, RPL27, RPL37, RPLP1, RPS20P28, RPS20P29, RSBN1, RWDD2B, RXFP4, S100A2, SBK1, SCAND3, SCARNA2, SEMA6A, SESN1, SF3A3,
SFT2D3, SGSM1, SH2D5, SH3PXD2B, SHF, SIAH1, SKIC3, SLC11A2, SLC12A2, SLC12A2-DT, SLC22A4, SLC24A1, SLC25A37, SLC44A1, SLC46A3, SLC9A1, SLF1, SLU7, SLX9, SMAD7, SMAP2, SMG7, SMG7-AS1, SNORA13, SNORD12C,
SNX10-AS1, SOD1, SOD2, SORBS2, SPAG9, SPATA2, SPEG, SPINT2, SRFBP1, SRSF5, SRSF7, SSBP1, STAT6, STX1B, STX8, SUGT1P3, SULF1, SULT1A1, SUV39H2, SYCP2, SYNPO2, TARS2, TASOR2, TATDN3, TBC1D13,
TBPL1, TDP1, TEDC2-AS1, TEFM, TENT5B, TGFBR2, THADA, THAP8, TIGD6, TIMM17A, TLCD5, TLK2, TMBIM4, TMCC2, TMEM161A, TMEM167B, TMEM167B-DT, TMEM191A, TMEM191B, TMEM208, TMEM248, TMEM255A, TMEM50B, TNRC6B, TNS2-AS1,
TOB2, TOP3B, TOR1AIP1, TP53BP1, TP53BP2, TRAF4, TRDMT1, TRMT1, TSC22D4, TSHZ2, TTI2, TTLL7, TXNDC15, UBOX5, USP30, USP4, USPL1, VARS2, VPS33A, VRTN, VTA1, VTRNA1-3, VWA8, VWA8-AS1, WDR26,
WDR62, WDR83, WDR83OS, WEE2-AS1, WTAP, WWTR1, Y_RNA, Z82244.2, ZBTB8B, ZC3H7A, ZFAS1, ZFP30, ZKSCAN2, ZKSCAN3, ZMPSTE24, ZNF114, ZNF136, ZNF263, ZNF30, ZNF302, ZNF326, ZNF391, ZNF408, ZNF501, ZNF540,
ZNF566, ZNF585B, ZNF608, ZNF624, ZNF790, ZNF827, ZNF850, ZNF850-DT, ZNF865, ZNFX1
